microRNA set: GO0034993 sun kash complex
Species: Mus musculus
Database: miEAA, miRWalk GO mature

microRNAs (3):
- mmu-miR-15a-5p
- mmu-miR-425-5p
- mmu-miR-9-5p
